Transcription factor: ESRRG (estrogen related receptor gamma)
Species: Homo sapiens
Database: ChEA3 tissue library, osteoblast
Content: genes co-expressed with the factor in samples of this tissue

Co-expressed genes (300):
TPH2, EPPIN, MYLK3, MTPAP, ZNF19, CYB5R4, SLC3A1, IQCF3, SLFN12L, ZNF675, CLEC17A, ZNF850, ZNF519, POC1B, TMPRSS4, SACK1A, DLEU1, NCMAP, ZNF506, HYKK, RP11-111M22.2, IGFL4, KLRD1, ZNF788P, OLA1P3,
IHO1, FAM204A, RP11-169L17.3, SIGLEC8, CCDC30, ZNF283, ZNF273, ZNF430, NOPCHAP1, TEX9, UGT1A1, ITGAX, TMC2, SLC28A2, CCDC122, IGSF6, CAPS2, GSTO2, RORC, SLC34A2, ABHD12B, ZNF483, ITK, IYD, PPP5D1P,
BEST3, SLC16A10, SLC14A2, TVP23A, TOGARAM2, ZNF101, ZNF891, DNAL1, CEP43, ANKLE1, ZNF382, HNRNPA1P54, CFAP251, ACSM2B, EYS, ABHD1, TMEM45B, C12orf60, GRAMD4P3, MEIOC, ADGRF1, IKZF3, PTPN7, CFAP221, TCF23,
HCAR1, AP4S1, ZNF383, STK33, FUT2, AP002962.1, CCDC90B, KCNV1, GDPGP1, RBM47, NPFFR1, CTC-281F24.3, AGO1, C4BPB, YBX1P7, FAM135B, ADGRG2, ASB4, POTEC, SCIMP, REL, TNFRSF9, CYP4F11, ZNF26, CFAP107,
MCF2L2, RDH16, NUBPL, SCLT1, GALR1, FBXO15, ZNF670-ZNF695, CCDC169, DNAJC19P6, ALOX12P2, CASP16P, ACSM2A, HTN3, FCRL5, MRPL42, CYP4F8, USP8, PATE4, CHRNA7, ZNF563, KIAA2012, AC007040.11, RP11-849H4.2, AKR1B15, MYO15A,
ZNF829, NUGGC, ZNF774, NCKAP1L, FAM228B, RPS6KA5, RPAP2, ZNF835, AGBL1, RNFT2, NDUFAF6, KIR3DX1, LIN28A, FCRL3, LRMDA, LST1, PDE6A, ZNF431, AL023806.1, ASB3, REDIC1, VIRMA, TBC1D31, FGF13, CMSS1,
CFTR, DIPK2B, SLC11A1, TRIM31, INO80C, AL596220.1, SSTR2, USHBP1, PHF14, SIDT1, FAM47E, CDC20B, ZBTB8B, CTD-2311M21.2, TCEANC2, ORC4, SLC22A25, IBA57, FRK, CYP1A2, SCML4, RP11-1023L17.2, RP3-492P14.2, GADL1, LSM3P2,
NPAP1, SLC35E3, KTN1, MAS1, IGKV1-33, RP11-116O11.2, LILRB4, ZKSCAN3, METTL8, MTRFR, IGHVII-20-3, KLB, DSG3, ATP10B, CD6, RP11-749H20.3, MACC1, HLA-DQA1, AL049794.1, NWD1, DCLRE1C, SPATA6L, CCNC, NME7, DPH6,
ASPA, GRIN2B, MTFMT, WDPCP, MTO1, SRGAP3, RAB11FIP4, DPY19L2P2, ABO, CABP4, SUGT1, POU2AF1, FER1L5, DCDC1, HTN1, CCNB3P1, HELB, GPR82, ARL17B, CCDC125, ZRANB3, ZNF611, ZNF85, UNC80, APOL4,
PARP11, RP11-346C16.6, E2F3P2, RP11-124L9.2, MOGAT3, NSG1, ATXN3, RNASEH2B, ATP9B, AC008072.1, EFCAB11, PCDHB1, LRRC74B, RP11-358L22.2, FUT1, PCBD2, SAG, RP11-719K4.7, RP1-76C18.1, RP11-153M7.3, ANKRD36BP2, SIGLEC10, FBXO48, ZNF429, NRSN1,
PACRGL, ACAP1, OPHN1, WDR43, YES1, TAC4, CCDC148, CFAP92, UNC13C, MYORG, PGBD4, CTCFL, LDHAL6CP, RP11-14J16.1, SMAD2, HLA-V, RP11-526A4.1, XKR4, GCNT3, GRHL2, LRTOMT, NECTIN4-AS1, NIBAN3, RSU1P2, PNLIPRP1,
SLC5A5, IGIP, EFCAB3, LRRC57, CSMD3, DRC8, SLC27A5, MTURN, RP1-85D24.3, HP, PRB1, MEFV, CNDP1, PRDM7, NET1, ZBP1, GBP4, IGHVII-30-43, RNF125, MGAT4C, GAB2, RP11-10O17.1, PYHIN1, CIMIP5, RGR
